Cell type: Pituitary cells, Neurohypophysis
Species: Mus musculus
Database: singleCellBase
Papers: Single-Cell Molecular and Cellular Architecture of the Mouse Neurohypophysis
Tissue: Neurohypophysis

Markers, PMID 31915267 (2):
- Vegfa (vascular endothelial growth factor A)
- Gja1 (gap junction protein, alpha 1)

Markers, PMID 31915267 (3):
- Col25a1 (collagen, type XXV, alpha 1)
- Scn7a (sodium channel, voltage-gated, type VII, alpha)
- Srebf1 (sterol regulatory element binding transcription factor 1)

Markers, PMID 31915267 (1):
Apoe

Markers, PMID 31915267 (4):
Cx43 Gja1 Vegfa Vim

Markers, PMID 31915267 (1):
Col25a1

Markers, PMID 31915267 (2):
- Gja1 (gap junction protein, alpha 1)
- Vegfa (vascular endothelial growth factor A)

Markers, PMID 31915267 (3):
Srebf1, Scn7a, Col25a1

Markers, PMID 31915267 (1):
Apoe

Markers, PMID 31915267 (4):
- Vegfa (vascular endothelial growth factor A)
- Vim (vimentin)
- Cx43
- Gja1 (gap junction protein, alpha 1)

Markers, PMID 31915267 (1):
Col25a1
